Gene set: sun
Species: Homo sapiens
Database: Harmonizome dataset GeneRIF Biological Term Annotations
Set type: biological term
Association: gene-biological term associations from literature-supported statements describing functions of genes
Measurement: association by literature curation

Genes (25):
MTHFR KIT SYNE2 XRCC1 SUN1 GLI1 TP53 ASIP GSTM1 XPC SUN2 CDX2 TERT CYP27B1 SYNE1 RAB5A GRM1 MC1R CDKN2A VDR ERCC2 TPCN2 CAT NRAS BRAF
